# abnormal right lung middle lobe morphology

Organism: Mus musculus
Source: Mouse Genome Informatics, Mammalian Phenotype annotations of single-gene genotypes

any structural anomaly of the medial lobe of the right lung

Genes whose perturbation gives this phenotype (2):
- Zfpm2 (zinc finger protein, multitype 2): Zfpm2<lil>/Zfpm2<lil> PMID:16103912
- Gli3 (GLI-Kruppel family member GLI3): Gli3<Xt-J>/Gli3<Xt-J> PMID:9268579

Identifier: MP:0009573
Synonyms: abnormal right lung medial lobe morphology
Parent terms: is a abnormal right lung morphology; is a abnormal lung lobe morphology
